Organism: Mus musculus
Source: miEAA, GO Annotations indirect mature

microRNAs (80):
mmu-miR-106a-5p, mmu-miR-106b-5p, mmu-miR-1187, mmu-miR-1191a, mmu-miR-1192, mmu-miR-1264-3p, mmu-miR-1298-5p, mmu-miR-149-5p, mmu-miR-155-3p, mmu-miR-155-5p, mmu-miR-15a-5p, mmu-miR-16-5p, mmu-miR-17-5p, mmu-miR-181a-5p, mmu-miR-181b-5p, mmu-miR-181c-5p, mmu-miR-181d-5p, mmu-miR-185-5p, mmu-miR-1904, mmu-miR-193b-3p, mmu-miR-195a-5p, mmu-miR-204-5p, mmu-miR-20a-5p, mmu-miR-20b-5p, mmu-miR-210-3p,
mmu-miR-221-3p, mmu-miR-222-3p, mmu-miR-223-3p, mmu-miR-24-3p, mmu-miR-26a-5p, mmu-miR-27b-3p, mmu-miR-291a-5p, mmu-miR-291b-5p, mmu-miR-301b-3p, mmu-miR-3057-3p, mmu-miR-3059-5p, mmu-miR-3087-3p, mmu-miR-3098-3p, mmu-miR-3100-5p, mmu-miR-3105-3p, mmu-miR-3110-5p, mmu-miR-327, mmu-miR-329-3p, mmu-miR-340-5p, mmu-miR-3470b, mmu-miR-3473a, mmu-miR-34a-5p, mmu-miR-362-3p, mmu-miR-362-5p, mmu-miR-377-3p,
mmu-miR-3963, mmu-miR-429-3p, mmu-miR-449a-5p, mmu-miR-450b-3p, mmu-miR-466a-5p, mmu-miR-466d-5p, mmu-miR-466e-5p, mmu-miR-466f-3p, mmu-miR-466i-3p, mmu-miR-466i-5p, mmu-miR-466k, mmu-miR-466l-5p, mmu-miR-466p-5p, mmu-miR-466q, mmu-miR-467f, mmu-miR-495-3p, mmu-miR-497a-5p, mmu-miR-503-5p, mmu-miR-5101, mmu-miR-511-3p, mmu-miR-5125, mmu-miR-664-3p, mmu-miR-669f-3p, mmu-miR-687, mmu-miR-741-3p,
mmu-miR-758-3p, mmu-miR-804, mmu-miR-882, mmu-miR-9-5p, mmu-miR-93-5p

microRNA set: melanocyte differentiation (GO:0030318)
